Gene list: regulation of epidermal cell differentiation (GO:0045604)
Species: Drosophila melanogaster
Database: FlyEnrichr library GO Biological Process GeneRIF Predicted zscore
Set type: genes predicted for the term from their co-expression with genes already linked to it

Genes (91):
18w, Acn, Act5C, AGO1, B-H1, B-H2, bowl, br, Cad96Ca, Cad99C, CBP, chif, chn, ci, Cirl, ck, crb, CtBP, dally, DCP2, Delta, Dlish, Dll, dlp, drl,
ds, ec, ed, emc, en, esn, eyg, Fas3, fj, fs(1)h, ft, fz, fz2, Gli, grh, Gug, gukh, hbs, heph, hh, ihog, Inx2, Inx3, jing, kkv,
klar, mav, N, nkd, noc, Nrg, Nrx-IV, numb, ogre, PDZ-GEF, pk, PlexB, pod1, Psi, psq, Ptp10D, pzg, rols, rst, S, sano, sas, sdk, Sema2b, shg,
sinu, so, stan, T48, tara, Tnks, Toll-7, Tollo, trn, uif, vari, wde, wg, wnd, Wnt5, zld
